Organism: Homo sapiens
Source: Enrichr library Rare Diseases AutoRIF Gene Lists
Set type: genes associated with a disease
Resource: https://amp.pharm.mssm.edu/geneshot/

Genes (50):
TCF3, BDNF, CDX2, HOXA10, PAX2, FRY, WNT1, PRSS2, HOXA9, GBX2, CDX4, CEACAM5, OTX2, EN1, TBL1XR1, PBX1, NGFR, PRC1, MARCO, MSC, SACS, MNX1, ARX, SHH, SPINK1,
PCGF6, SOX10, POU5F1, SOX8, PIP, PMP22, EFS, TECTA, GDNF, HMX1, BMI1, PCGF2, GIP, SOX9, HP, EVX1, MARS1, S100B, HOXA2, NODAL, GFAP, POLE, SRI, AXIN1, RAN

Set: Caudal duplication
